negative regulation of neuron apoptotic process
Mus musculus, miEAA, miRPathDB GO Biological process mature

microRNAs (3):
- mmu-miR-1a-3p
- mmu-miR-222-3p
- mmu-miR-206-3p
